GO term: nuclear transport
Species: Mus musculus
Database: Gene Ontology annotations
Description: The directed movement of substances into, out of, or within the nucleus.
Identifier: GO:0051169
Synonyms: nucleus transport
Parent terms: is a intracellular transport
Child terms with annotated genes: nucleocytoplasmic transport (253)
Aspect: biological process
Evidence codes: IEA electronic annotation; ISO sequence orthology

Genes annotated directly (4):
- Hcls1 (hematopoietic cell specific Lyn substrate 1): involved in, IEA; ISO
- Ranbp17 (RAN binding protein 17): involved in, IEA
- Xpo4 (exportin 4): involved in, IEA
- Xpo7 (exportin 7): involved in, IEA

Further genes annotated to more specific terms (250):
Tert, Ppp3ca, Mcm3ap, Hikeshi, Cited1, Ddx19a, Nop9, Camk1, Eif4enif1, Xpot, Nutf2, Drd1, Gsk3b, Npm1, Elavl1, Ankrd54, Phax, Nup205, Cdkn1a, Eif4a3l1, Adar, Ipo13, Alyreffm3, Dyrk1a, Lzts2,
Alyreffm10, Iws1, Pom121, Sec13, Pola2, Sprn, Akap13, Il33, Rpain, Hnrnpa1, Ipo11, Magoh, Kcnq3, Tnpo3, Mbtps1, 1700009N14Rik, Rangrf, Lsg1, Mlxip, Fam53c, Med1, Fgf9, Eif4e, Seh1l, Cse1l,
Rita1, Fam53a, Nup98, Kpna3, Rbm33, Kpnb1, Ahcyl1, Ncbp1, Egr2, Cwh43, Six2, Nxf1, Pttg1ip, Pml, Nup42, Fchsd1, Ndc1, Camk4, Sfn, Strada, Nxf3, Sqstm1, Rbm15b, Eif6, Pkd1,
Tgfb1, Thoc1, Nup210, Thoc5, Tpr, Smurf1, Atf2, Cdk5, Ppp3r1, Kpna4, Axin1, Insig1, Gle1, Nup58, Fyttd1, Ssb, Ranbp1, Ncbp2, Thoc2l, Gckr, Ddx39a, Stk3, Ube2i, Nr4a1, Nup62cl,
Ankle1, Frat1, Appl2, Hspa12a, Neurod1, Eny2, Agt, Nup133, Alyreffm1, Xpo5, Bud23, Zc3h11d, Stradb, Xpo1, Gpn1, Txnip, Ranbp3l, Trp53, Pabpn1, Ranbp6, Nup107, Zc3h11a, Ipo7, Sdad1, Nup85,
Thoc2, Hspa9, Appl1, Rangap1, Ran, Six3, Bmal1, Eif4a3, Calr, Cry2, Nup160, Srsf3, Prickle1, Nxf2, Kpna6, Spg11, E2f3, Poldip3, Ddx39b, Abra, Tnpo2, Nup54, Phip, Sirt6, Ddx5,
Tsc2, Nxt1, Thoc7, Aaas, Tbk1, Kcnq2, Rsrc1, Rps15, Fmr1, Phb2, Nup214, Rae1, Gpn3, Ranbp2, Atxn1, Nxf7, Mbtps2, Nup43, Nfkbia, Notch1, Mmp12, Rbm8a, Akt1, Zfp384, Ing1,
Fbxo22, Nfatc3, Nemf, Heatr3, Mlx, Chp1, Nup35, Fam53b, Syk, Ranbp3, Cdan1, Pcid2, Bcl3, Anp32a, Desi1, Kpna1, Chtop, Alyref, Casc3, Sem1, Ncbp3, Ahctf1, Rgs14, Xpo6, Tmco6,
Thoc6, Rasl2-9, Nup188, Nup93, Cdkn1b, Mettl14, Nos3, Magohb, Ythdc1, Stk4, Cchcr1, Cfl1, Ddx56, Pom121l2, Nup155, Pck1, Ipo8, Snupn, Nup153, Malt1, Ltv1, Nup37, Nmd3, Traf3ip2, Stat3,
Mettl3, Pik3r1, Ipo9, Insig2, Ipo4, Agap3, Hnrnpa2b1, Sarnp, Lmna, Nup88, Kpna2, Thoc3, Eif4a3l2, Kpna7, Alyref2, Akirin2, Nup50, Nxt2, Nup62, Ddx25, Tnpo1, Hspa8, Pttg1ip2, Ipo5, Lrrk2
